XRRA1 (Homo sapiens): relations recorded in curated interaction databases

XRRA1 interacts with DYRK2 (IntAct/BioGRID) [PMID 32707033]; EGFR (BioGRID) [PMID 28065597]; H1-2 (IntAct/BioGRID) [PMID 30021884]; HSP90B1 (IntAct/BioGRID) [PMID 30021884]; HSPA8 (BioGRID) [PMID 33961781]; KIAA0232 (BioGRID) [PMID 33961781]; NXF1 (BioGRID) [PMID 22658674]; SUGT1 (IntAct) [PMID 25036637].